Relations of Homo sapiens TUBA1C in curated interaction databases, through Pathway Commons

TUBA1C interacts with AAR2 (BioGRID) [PMID 28515276]; ACE2 (BioGRID) [PMID 36584595]; ACTB (HPRD) [PMID 16944923]; ACTC1 (BioGRID) [PMID 30890647]; ACTN4 (HPRD) [PMID 16944923]; ADAMTS4 (BioGRID) [PMID 33961781]; ADAR (IntAct) [PMID 22810585]; ADARB1 (BioGRID) [PMID 32433965]; AFG3L2 (IntAct/BioGRID) [PMID 26496610]; AGR2 (BioGRID) [PMID 30575818]; AHNAK (IntAct/BioGRID) [PMID 26496610]; AIFM1 (BioGRID) [PMID 33961781]; AIMP2 (BioGRID) [PMID 35546148]; AIRE (BioGRID) [PMID 23443559]; ALDH3A2 (IntAct/BioGRID) [PMID 26496610]; ALDH3B1 (BioGRID) [PMID 33961781]; ANG (IntAct) [PMID 28777577]; ANKRD55 (BioGRID) [PMID 31620119]; ANXA6 (HPRD) [PMID 16944923]; AP2M1 (BioGRID) [PMID 19380743]; AQP3 (BioGRID) [PMID 33961781]; ARHGAP24 (BioGRID) [PMID 36168627]; ARL15 (BioGRID) [PMID 35844135]; ARL3 (BioGRID) [PMID 35844135]; ARMC12 (BioGRID) [PMID 30026490].
TUBA1C interacts with ARRB1 (IntAct/BioGRID) [PMID 17620599]; ARRB2 (IntAct/BioGRID) [PMID 17620599]; ASPM (IntAct) [PMID 26496610]; ASXL1 (IntAct/BioGRID) [PMID 27705803]; ASXL2 (IntAct/BioGRID) [PMID 27705803]; ATAD3A (IntAct/BioGRID) [PMID 26496610]; ATOH1 (BioGRID) [PMID 27542412]; ATP1A1 (IntAct/BioGRID) [PMID 26496610]; ATP2A2 (IntAct/BioGRID) [PMID 26496610]; ATP2B1 (IntAct/BioGRID) [PMID 26496610]; ATP5F1A (IntAct/BioGRID) [PMID 26496610]; ATP5F1B (IntAct/BioGRID) [PMID 26496610]; ATP5MF (IntAct/BioGRID) [PMID 26496610]; ATP5MG (IntAct/BioGRID) [PMID 26496610]; ATP5MK (IntAct/BioGRID) [PMID 26496610]; ATP6V1B2 (BioGRID) [PMID 22939629, 26344197]; ATXN10 (IntAct/BioGRID) [PMID 26496610]; ATXN3 (BioGRID) [PMID 30455355]; AUP1 (IntAct/BioGRID) [PMID 26496610]; AURKA (BioGRID) [PMID 23443559]; AURKB (BioGRID) [PMID 23443559]; B4GALT2 (BioGRID) [PMID 33961781]; BACE2 (BioGRID) [PMID 33961781]; BAG2 (BioGRID) [PMID 33961781]; BAG5 (BioGRID) [PMID 32850835].
TUBA1C interacts with BAGE2 (BioGRID) [PMID 33961781]; BAP1 (IntAct/BioGRID) [PMID 27705803, 35446349]; BBS9 (IntAct/BioGRID) [PMID 26496610]; BCAR1 (IntAct) [PMID 28007913]; BCL2L14 (IntAct/BioGRID) [PMID 30833792]; BRCA1 (BioGRID) [PMID 26831064]; BRD4 (BioGRID) [PMID 31239290]; BRD7 (BioGRID) [PMID 30940648]; BRINP3 (BioGRID) [PMID 33961781]; BSG (IntAct/BioGRID) [PMID 26496610, 28117675]; C9orf78 (BioGRID) [PMID 35241646]; CAD (IntAct/BioGRID) [PMID 26496610]; CAND1 (IntAct/BioGRID) [PMID 21145461]; CAPS (BioGRID) [PMID 33961781]; CAPSL (BioGRID) [PMID 33961781]; CAPZB (BioGRID) [PMID 35271311]; CBL (BioGRID) [PMID 19380743]; CBX4 (IntAct/BioGRID) [PMID 27705803]; CBX6 (IntAct/BioGRID) [PMID 27705803]; CBX7 (IntAct/BioGRID) [PMID 27705803]; CCDC8 (BioGRID) [PMID 24711643]; CCT2 (IntAct/BioGRID) [PMID 26496610, 35271311]; CCT3 (IntAct/BioGRID) [PMID 26496610]; CCT4 (IntAct/BioGRID) [PMID 26496610]; CCT5 (IntAct/BioGRID) [PMID 26496610].
TUBA1C interacts with CCT6A (IntAct/BioGRID) [PMID 26496610, 33961781, 35271311]; CCT6B (IntAct/BioGRID) [PMID 28514442, 33961781]; CCT7 (IntAct/BioGRID) [PMID 26496610]; CCT8 (IntAct/BioGRID) [PMID 26496610]; CD3D (BioGRID) [PMID 33961781]; CD48 (BioGRID) [PMID 33961781]; CD74 (IntAct/BioGRID) [PMID 30833792]; CD79B (BioGRID) [PMID 33961781]; CD81 (BioGRID) [PMID 23463506]; CDC20 (BioGRID) [PMID 23443559]; CDC37 (BioGRID) [PMID 24189400]; CDC42 (BioGRID) [PMID 31871319]; CDC5L (IntAct/BioGRID) [PMID 20467437]; CDHR4 (BioGRID) [PMID 33961781]; CDK13 (BioGRID) [PMID 26186194]; CDK2 (BioGRID) [PMID 21319273]; CDK20 (BioGRID) [PMID 33961781]; CDK7 (BioGRID) [PMID 36042349]; CDKN2A (IntAct/BioGRID) [PMID 17955473]; CDRT15P3 (BioGRID) [PMID 33961781]; CEACAM8 (BioGRID) [PMID 33961781]; CEP250 (BioGRID) [PMID 23443559]; CEP72 (BioGRID) [PMID 23443559]; CFTR (IntAct) [PMID 29924966, 31324722]; CIAO2A (BioGRID) [PMID 33961781].
TUBA1C interacts with CKAP4 (BioGRID) [PMID 34079125]; CLEC16A (BioGRID) [PMID 36538041]; CNR2 (IntAct/BioGRID) [PMID 31616248]; COLEC10 (HPRD) [PMID 16236267]; COMTD1 (BioGRID) [PMID 33961781]; COPS4 (BioGRID) [PMID 35831314]; COPS5 (IntAct/BioGRID) [PMID 21145461]; COPS6 (IntAct/BioGRID) [PMID 21145461]; CPS1 (IntAct/BioGRID) [PMID 26496610]; CRK (IntAct/BioGRID) [PMID 25814554]; CST11 (BioGRID) [PMID 33961781]; CTAG1A (BioGRID) [PMID 33961781]; CTAG1B (BioGRID) [PMID 33961781]; CTBP1 (IntAct) [PMID 31041561]; CTDSP1 (BioGRID) [PMID 33961781]; CUL1 (IntAct/BioGRID) [PMID 21145461]; CUL2 (IntAct/BioGRID) [PMID 21145461]; CUL3 (IntAct/BioGRID) [PMID 21145461, 35563538]; CUL4A (IntAct/BioGRID) [PMID 21145461]; CUL4B (IntAct/BioGRID) [PMID 21145461, 28225217]; CUL5 (IntAct/BioGRID) [PMID 21145461]; CUL7 (BioGRID) [PMID 31343991]; CYLD (BioGRID) [PMID 27591049]; D2HGDH (BioGRID) [PMID 33961781]; DCUN1D1 (IntAct/BioGRID) [PMID 21145461].
TUBA1C interacts with DDRGK1 (BioGRID) [PMID 32807901]; DHDH (BioGRID) [PMID 33961781]; DNAJA1 (IntAct/BioGRID) [PMID 26496610]; DNAJA2 (IntAct/BioGRID) [PMID 26496610]; DNAJB8 (BioGRID) [PMID 33957083]; DSTN (BioGRID) [PMID 22939629]; DUSP16 (IntAct/BioGRID) [PMID 28330616]; DYNC1I2 (BioGRID) [PMID 28718761]; DYRK2 (BioGRID) [PMID 19287380]; E2F6 (IntAct/BioGRID) [PMID 27705803]; ECH1 (IntAct) [PMID 29426014]; EDN3 (BioGRID) [PMID 33961781]; EED (IntAct/BioGRID) [PMID 27705803]; EEF1A1 (IntAct/BioGRID) [PMID 26496610]; EFTUD2 (BioGRID) [PMID 28515276]; EGLN3 (BioGRID) [PMID 26972000]; EIF5 (BioGRID) [PMID 35831314]; ELK1 (IntAct/BioGRID) [PMID 31980649]; EMD (BioGRID) [PMID 23443559]; EML2 (IntAct/BioGRID) [PMID 26496610]; EPB41L2 (BioGRID) [PMID 35831314]; EPOP (IntAct/BioGRID) [PMID 27705803]; ERRFI1 (BioGRID) [PMID 24189400]; ESR1 (IntAct/BioGRID) [PMID 20348541, 31527615]; ESRRB (BioGRID) [PMID 24189400].
TUBA1C interacts with ESYT2 (IntAct/BioGRID) [PMID 26496610]; EZH2 (BioGRID) [PMID 36517590]; F12 (BioGRID) [PMID 33961781]; FAF1 (BioGRID) [PMID 28443643]; FAF2 (IntAct/BioGRID) [PMID 26496610]; FAM174A (BioGRID) [PMID 33961781]; FAM187B (BioGRID) [PMID 33961781]; FAM83F (BioGRID) [PMID 33961781]; FANCD2 (BioGRID) [PMID 31180492]; FBP1 (BioGRID) [PMID 32041737]; FBXO25 (BioGRID) [PMID 20473970]; FBXO32 (BioGRID) [PMID 33462405]; FBXO6 (BioGRID) [PMID 22268729]; FBXW5 (BioGRID) [PMID 33961781]; FBXW7 (BioGRID) [PMID 25720964, 29346117]; FIS1 (BioGRID) [PMID 33961781]; FLNA (HPRD) [PMID 16944923]; FLOT1 (BioGRID) [PMID 22939629]; FNDC3A (BioGRID) [PMID 32963011]; FOXO1 (BioGRID) [PMID 36964488]; FOXRED2 (BioGRID) [PMID 33961781]; FRMD5 (IntAct/BioGRID) [PMID 24366813]; FXR1 (IntAct/BioGRID) [PMID 26496610]; G3BP1 (BioGRID) [PMID 26777405]; GABARAP (IntAct) [PMID 20562859].
TUBA1C interacts with GABARAPL1 (IntAct) [PMID 20562859]; GABARAPL2 (IntAct) [PMID 20562859]; GABRA1 (BioGRID) [PMID 36030824]; GALNT1 (BioGRID) [PMID 33961781]; GAPDH (BioGRID) [PMID 22863883]; GATA4 (BioGRID) [PMID 35182466]; GBA1LP (BioGRID) [PMID 33961781]; GBF1 (BioGRID) [PMID 31519766]; GCDH (IntAct/BioGRID) [PMID 26496610]; GCN1 (IntAct/BioGRID) [PMID 26496610]; GET4 (BioGRID) [PMID 33961781]; GLDC (BioGRID) [PMID 34244482]; GLMP (IntAct/BioGRID) [PMID 28514442, 33961781]; GPR12 (BioGRID) [PMID 33961781]; GRB2 (BioGRID) [PMID 19380743]; GRWD1 (BioGRID) [PMID 29991511]; GZMH (BioGRID) [PMID 33961781]; H2AC4 (BioGRID) [PMID 27248496]; H2AC8 (BioGRID) [PMID 27248496]; H2BC3 (BioGRID) [PMID 27248496]; H4C1 (BioGRID) [PMID 27248496, 35831314]; H4C11 (BioGRID) [PMID 27248496, 35831314]; H4C12 (BioGRID) [PMID 27248496, 35831314]; H4C13 (BioGRID) [PMID 27248496, 35831314]; H4C14 (BioGRID) [PMID 27248496, 35831314].
TUBA1C interacts with H4C15 (BioGRID) [PMID 27248496, 35831314]; H4C16 (BioGRID) [PMID 27248496, 35831314]; H4C2 (BioGRID) [PMID 27248496, 35831314]; H4C3 (BioGRID) [PMID 27248496, 35831314]; H4C4 (BioGRID) [PMID 27248496, 35831314]; H4C5 (BioGRID) [PMID 27248496, 35831314]; H4C6 (BioGRID) [PMID 27248496, 35831314]; H4C8 (BioGRID) [PMID 27248496, 35831314]; H4C9 (BioGRID) [PMID 27248496, 35831314]; HAX1 (IntAct/BioGRID) [PMID 26496610]; HCST (BioGRID) [PMID 33961781]; HDAC6 (BioGRID) [PMID 23703321, 33654196]; HERC2 (BioGRID) [PMID 25476789]; HEXIM1 (BioGRID) [PMID 29845934]; HIF1AN (IntAct/BioGRID) [PMID 24981860, 29426014]; HSP90AB1 (IntAct/BioGRID) [PMID 26496610]; HSPA5 (BioGRID) [PMID 36042349]; HSPB1 (IntAct/BioGRID) [PMID 26496610]; HSPD1 (IntAct/BioGRID) [PMID 26496610]; HUWE1 (BioGRID) [PMID 25147182, 35831314]; IGHM (BioGRID) [PMID 33961781]; IL12RB1 (BioGRID) [PMID 33961781]; INSIG2 (BioGRID) [PMID 32322062]; INSL5 (BioGRID) [PMID 33961781]; INSYN2A (BioGRID) [PMID 33961781].
TUBA1C interacts with IQCB1 (IntAct/BioGRID) [PMID 21565611]; IRF7 (IntAct/BioGRID) [PMID 30833792]; ITFG1 (BioGRID) [PMID 25437307]; ITGA4 (BioGRID) [PMID 22623428]; ITGAD (BioGRID) [PMID 33961781]; ITLN1 (BioGRID) [PMID 33961781]; JARID2 (IntAct/BioGRID) [PMID 27705803]; KAT6A (BioGRID) [PMID 27705803]; KATNA1 (IntAct) [PMID 26929214]; KATNAL1 (IntAct) [PMID 26929214]; KATNAL2 (IntAct) [PMID 26929214]; KATNB1 (IntAct) [PMID 26929214]; KATNBL1 (IntAct) [PMID 26929214]; KATNIP (IntAct) [PMID 26714646]; KCTD9 (BioGRID) [PMID 36055981]; KIF14 (IntAct/BioGRID) [PMID 26496610]; KIR2DS3 (BioGRID) [PMID 33961781]; KLK11 (BioGRID) [PMID 33961781]; KLK15 (BioGRID) [PMID 33961781]; KLK5 (BioGRID) [PMID 33961781]; KPNA5 (IntAct) [PMID 22810585]; KRT1 (HPRD) [PMID 16944923]; KRT10 (HPRD) [PMID 16944923]; KRT8 (HPRD) [PMID 16944923]; L3MBTL1 (IntAct/BioGRID) [PMID 27705803].
TUBA1C interacts with L3MBTL3 (IntAct/BioGRID) [PMID 27705803]; LAMP2 (IntAct) [PMID 32814053]; LARP7 (BioGRID) [PMID 26725010, 29845934]; LCOR (IntAct/BioGRID) [PMID 27705803]; LDHC (BioGRID) [PMID 33961781]; LGALS3BP (BioGRID) [PMID 23443559]; LIN28A (IntAct) [PMID 34816099]; LINC00624 (BioGRID) [PMID 36252997]; LINC00632 (BioGRID) [PMID 36527092]; LLCFC1 (BioGRID) [PMID 33961781]; LOXL4 (BioGRID) [PMID 33961781]; LPGAT1 (IntAct/BioGRID) [PMID 26496610]; LRP1 (BioGRID) [PMID 33961781]; LRRC25 (BioGRID) [PMID 33961781]; LRRK2 (IntAct/BioGRID) [PMID 18214993, 24275654]; LTA (BioGRID) [PMID 33961781]; LY86 (BioGRID) [PMID 33961781]; LYPD1 (BioGRID) [PMID 33961781]; MAGEA3 (BioGRID) [PMID 31267705]; MAGEA8 (BioGRID) [PMID 33961781]; MAGED2 (BioGRID) [PMID 23443559]; MAGT1 (BioGRID) [PMID 33961781]; MAP1LC3A (IntAct) [PMID 20562859]; MAP1LC3B (IntAct) [PMID 20562859]; MAP2K2 (IntAct/BioGRID) [PMID 31980649, 33961781].
TUBA1C interacts with MAP2K3 (IntAct/BioGRID) [PMID 31980649]; MAP7D1 (IntAct/BioGRID) [PMID 26496610]; MAPK6 (IntAct) [PMID 29426014]; MAPT (IntAct) [PMID 26269332, 35063084]; MCM2 (BioGRID) [PMID 25963833]; MDM2 (IntAct/BioGRID) [PMID 17373842]; MEPCE (BioGRID) [PMID 29845934]; METTL14 (IntAct/BioGRID) [PMID 29507755]; METTL3 (IntAct/BioGRID) [PMID 29507755]; MGARP (BioGRID) [PMID 33961781]; MGMT (BioGRID) [PMID 16226712]; MMGT1 (BioGRID) [PMID 27342126]; MRPL2 (BioGRID) [PMID 26344197]; MRRF (IntAct/BioGRID) [PMID 26496610]; MSX2 (BioGRID) [PMID 35356984]; MYC (BioGRID) [PMID 36424410]; NAAA (BioGRID) [PMID 33961781]; NCBP2 (IntAct) [PMID 32960270]; NCBP3 (BioGRID) [PMID 34079125]; NEDD1 (BioGRID) [PMID 23443559]; NEDD8 (IntAct/BioGRID) [PMID 21145461]; NEK7 (IntAct) [PMID 26496610]; NEK9 (IntAct/BioGRID) [PMID 26496610]; NEURL4 (IntAct) [PMID 29426014]; NF2 (IntAct/BioGRID) [PMID 24366813, 26549023].
TUBA1C interacts with NFKB1 (IntAct) [PMID 25609649]; NFXL1 (BioGRID) [PMID 33961781]; NIN (BioGRID) [PMID 28718761]; NLRP7 (BioGRID) [PMID 33838681]; NOM1 (IntAct) [PMID 21576267]; NPAS1 (BioGRID) [PMID 33961781]; NPM1 (BioGRID) [PMID 23402259, 34079125]; NPTN (BioGRID) [PMID 33961781]; NR2C2 (BioGRID) [PMID 30463901]; NR3C1 (BioGRID) [PMID 35124280]; NSUN5P1 (BioGRID) [PMID 33961781]; NUP210P1 (BioGRID) [PMID 33961781]; NXPH3 (BioGRID) [PMID 33961781]; OGT (IntAct/BioGRID) [PMID 27705803, 32994395]; OPRL1 (BioGRID) [PMID 33961781]; OSTM1 (BioGRID) [PMID 33961781]; OTULIN (BioGRID) [PMID 37589075]; P2RY10 (BioGRID) [PMID 33961781]; P2RY6 (IntAct/BioGRID) [PMID 30833792]; PAK1 (IntAct/BioGRID) [PMID 31980649]; PCGF2 (IntAct/BioGRID) [PMID 27705803]; PCGF3 (IntAct/BioGRID) [PMID 27705803]; PDE3A (IntAct/BioGRID) [PMID 26496610]; PDS5A (BioGRID) [PMID 31010829]; PGAM5 (IntAct/BioGRID) [PMID 26496610].
TUBA1C interacts with PHB1 (BioGRID) [PMID 27025967]; PHC1 (IntAct/BioGRID) [PMID 27705803]; PHC2 (IntAct/BioGRID) [PMID 27705803]; PHC3 (IntAct/BioGRID) [PMID 27705803]; PHF19 (IntAct/BioGRID) [PMID 27705803]; PHF6 (BioGRID) [PMID 22720776]; PHGDH (IntAct/BioGRID) [PMID 26496610]; PIH1D1 (BioGRID) [PMID 28515276]; PIK3R2 (BioGRID) [PMID 19380743]; PINK1 (BioGRID) [PMID 31300519]; PKN3 (IntAct/BioGRID) [PMID 26496610]; PLD2 (BioGRID) [PMID 35007762]; PLD6 (BioGRID) [PMID 35007762]; PLEC (HPRD) [PMID 16944923]; PLEKHA4 (BioGRID) [PMID 31091453]; PLEKHG7 (BioGRID) [PMID 33961781]; PML (BioGRID) [PMID 34795231]; POU5F1 (BioGRID) [PMID 26687479]; PPM1D (IntAct/BioGRID) [PMID 28330616]; PPP1R12A (BioGRID) [PMID 35831314]; PPP1R9B (BioGRID) [PMID 35831314]; PRDM16 (IntAct/BioGRID) [PMID 24981860]; PRKAB2 (IntAct) [PMID 24625528]; PRKCE (IntAct/BioGRID) [PMID 31980649]; PRKCZ (BioGRID) [PMID 29491746].
TUBA1C interacts with PRKN (IntAct/BioGRID) [PMID 24244333, 25959826, 35256949, 35509820, 35987950]; PRPF40A (IntAct) [PMID 32814053]; PRPF8 (BioGRID) [PMID 28515276]; PRSS50 (BioGRID) [PMID 33961781]; PRTN3 (BioGRID) [PMID 33961781]; PSMA3 (BioGRID) [PMID 30009671]; PSMC5 (IntAct/BioGRID) [PMID 26496610]; PSMD14 (BioGRID) [PMID 30745168]; PTBP3 (IntAct) [PMID 22575643]; PTEN (BioGRID) [PMID 21532586]; PTH2R (BioGRID) [PMID 33961781]; PTPN23 (BioGRID) [PMID 34761192]; RAD18 (BioGRID) [PMID 27377895]; RAMP3 (BioGRID) [PMID 33961781]; RANBP9 (BioGRID) [PMID 34383978]; RARA (BioGRID) [PMID 23402259, 34079125]; RBBP4 (IntAct/BioGRID) [PMID 27705803]; RBBP7 (IntAct/BioGRID) [PMID 27705803]; RBM47 (BioGRID) [PMID 29395067]; RBX1 (BioGRID) [PMID 30349055]; RC3H1 (BioGRID) [PMID 30209976]; RC3H2 (BioGRID) [PMID 30209976]; RCN1 (IntAct/BioGRID) [PMID 26496610]; RCN2 (IntAct/BioGRID) [PMID 26496610]; REEP5 (BioGRID) [PMID 34079125].
TUBA1C interacts with REST (BioGRID) [PMID 27976729]; RHOA (IntAct/BioGRID) [PMID 31980649]; RIN3 (IntAct/BioGRID) [PMID 32552912]; RNF113A (BioGRID) [PMID 35819319]; RNF31 (BioGRID) [PMID 27545878]; RNF43 (BioGRID) [PMID 35676246]; RNF5 (IntAct/BioGRID) [PMID 26496610]; RPA1 (BioGRID) [PMID 24332808]; RPA2 (BioGRID) [PMID 24332808]; RPA3 (BioGRID) [PMID 24332808]; RPGR (IntAct/BioGRID) [PMID 26638075]; RPL4 (BioGRID) [PMID 22939629]; RPL8 (BioGRID) [PMID 22939629]; RPN1 (IntAct/BioGRID) [PMID 26496610, 34079125]; RPN2 (BioGRID) [PMID 34079125]; RPS6KB2 (BioGRID) [PMID 25324306]; SCGB2A2 (BioGRID) [PMID 33961781]; SEC61B (IntAct/BioGRID) [PMID 26496610]; SF3B1 (BioGRID) [PMID 35831314]; SF3B3 (BioGRID) [PMID 33961781]; SH3BGRL (IntAct/BioGRID) [PMID 31980649]; SH3GLB1 (IntAct) [PMID 32814053]; SHANK3 (IntAct/BioGRID) [PMID 21653829]; SHC1 (BioGRID) [PMID 19380743]; SIRT7 (BioGRID) [PMID 22586326].
TUBA1C interacts with SLC15A3 (IntAct/BioGRID) [PMID 30833792]; SLC16A11 (IntAct) [PMID 28666119]; SLC1A5 (IntAct/BioGRID) [PMID 26496610]; SLC25A3 (IntAct/BioGRID) [PMID 26496610]; SLC25A5 (IntAct/BioGRID) [PMID 26496610]; SLC7A5 (IntAct/BioGRID) [PMID 26496610]; SLURP1 (BioGRID) [PMID 33961781]; SMARCA5 (BioGRID) [PMID 35831314]; SMC1A (BioGRID) [PMID 31010829]; SNRNP70 (BioGRID) [PMID 29802200]; SNX21 (BioGRID) [PMID 33961781]; SOHLH1 (BioGRID) [PMID 33961781]; SORT1 (IntAct/BioGRID) [PMID 26496610]; SPOP (BioGRID) [PMID 32905556]; SPRTN (BioGRID) [PMID 33567341]; SPTAN1 (HPRD) [PMID 16944923]; SQSTM1 (BioGRID) [PMID 30581152]; SRPRB (IntAct/BioGRID) [PMID 26496610]; SSBP1 (BioGRID) [PMID 22939629]; SSR1 (BioGRID) [PMID 34079125]; SSR2 (BioGRID) [PMID 33961781]; SSR4 (IntAct/BioGRID) [PMID 26496610]; STAG2 (BioGRID) [PMID 31010829]; STAU1 (BioGRID) [PMID 30948266]; STIP1 (IntAct/BioGRID) [PMID 26496610].
TUBA1C interacts with STK16 (BioGRID) [PMID 33961781]; STK4 (IntAct) [PMID 23386615]; SULT1C4 (BioGRID) [PMID 33961781]; SUMO2 (BioGRID) [PMID 32786267]; SURF1 (BioGRID) [PMID 33961781]; SUV39H2 (IntAct/BioGRID) [PMID 27705803]; TARDBP (BioGRID) [PMID 29715546]; TCP1 (IntAct/BioGRID) [PMID 26496610]; TCP11L2 (IntAct/BioGRID) [PMID 26496610, 28514442, 33961781]; TEKT4 (BioGRID) [PMID 33654196]; TES (BioGRID) [PMID 28378594]; TFCP2 (BioGRID) [PMID 31501420]; TFDP1 (IntAct/BioGRID) [PMID 27705803]; THTPA (BioGRID) [PMID 33961781]; TIMM50 (IntAct/BioGRID) [PMID 26496610]; TIPARP (BioGRID) [PMID 35439318]; TJP1 (IntAct/BioGRID/HPRD) [PMID 16944923]; TMEM209 (IntAct/BioGRID) [PMID 26496610]; TMEM263 (BioGRID) [PMID 33961781]; TMPO (BioGRID) [PMID 28902428]; TMPRSS5 (BioGRID) [PMID 33961781]; TNIP2 (BioGRID) [PMID 27609421]; TNPO1 (BioGRID) [PMID 35831314]; TP53 (IntAct/BioGRID) [PMID 20227041, 23443559, 25144556]; TP63 (IntAct/BioGRID) [PMID 20085233].
TUBA1C interacts with TPSB2 (IntAct/BioGRID) [PMID 28514442, 33961781]; TPT1 (IntAct) [PMID 27607350]; TRAV20 (BioGRID) [PMID 33961781]; TRIM23 (BioGRID) [PMID 35844135]; TRIM31 (BioGRID) [PMID 34650049]; TRIM32 (IntAct/BioGRID) [PMID 26496610]; TRIM6 (BioGRID) [PMID 31992359]; TRIM67 (BioGRID) [PMID 36215168]; TRMU (BioGRID) [PMID 33961781]; TSPYL6 (BioGRID) [PMID 33961781]; TTC5 (IntAct/BioGRID) [PMID 28514442, 33961781]; TUBA1A (IntAct/BioGRID) [PMID 29568061]; TUBA1B (IntAct/BioGRID) [PMID 22939629, 26496610, 28514442, 33961781]; TUBA3C (BioGRID) [PMID 26186194, 33961781]; TUBA4A (IntAct/BioGRID) [PMID 22863883, 22939629, 28514442, 33961781]; TUBA4B (BioGRID) [PMID 22863883]; TUBB (IntAct/BioGRID/HPRD) [PMID 16944923, 22863883, 26344197, 26496610, 33961781, 34079125]; TUBB2A (BioGRID) [PMID 22863883]; TUBB2B (BioGRID) [PMID 26344197]; TUBB3 (IntAct/BioGRID) [PMID 22939629, 26496610, 33961781, 35831314]; TUBB4A (BioGRID/HPRD) [PMID 16944923, 26344197]; TUBB4B (IntAct/BioGRID) [PMID 22863883, 26496610, 35271311, 35831314]; TUBB6 (IntAct/BioGRID) [PMID 22939629, 26496610]; TUBB7P (BioGRID) [PMID 22939629]; TUBB8 (BioGRID) [PMID 22863883].
TUBA1C interacts with TUBG1 (IntAct/BioGRID) [PMID 23443559, 26496610]; TUBGCP4 (BioGRID) [PMID 23443559]; TXNDC9 (IntAct/BioGRID) [PMID 26496610, 28514442, 33961781]; TXNIP (BioGRID) [PMID 31669268]; TXNRD1 (BioGRID) [PMID 22863883]; UBE2O (BioGRID) [PMID 36273042]; UBL4A (BioGRID) [PMID 23246001]; UBXN6 (BioGRID) [PMID 22337587]; UFL1 (BioGRID) [PMID 32807901]; UPK2 (BioGRID) [PMID 33961781]; UQCRQ (BioGRID) [PMID 33961781]; USP11 (BioGRID) [PMID 33567341]; VAPA (IntAct/BioGRID) [PMID 28514442, 33961781]; VCP (BioGRID) [PMID 23443559, 35562734, 36300783]; VIM (IntAct/BioGRID/HPRD) [PMID 16944923, 27107012]; VRK1 (BioGRID) [PMID 28927264]; VRK3 (BioGRID) [PMID 28927264]; WAPL (BioGRID) [PMID 31010829]; WDR5 (BioGRID) [PMID 33022573]; WDR5B (BioGRID) [PMID 33961781]; WDR76 (BioGRID) [PMID 27248496, 31353912]; WTAP (IntAct/BioGRID) [PMID 29507755]; YAP1 (BioGRID) [PMID 31501420]; YIPF5 (IntAct/BioGRID) [PMID 26496610]; YWHAQ (BioGRID) [PMID 20618440].
TUBA1C interacts with YWHAZ (IntAct) [PMID 20618440]; ZC2HC1A (IntAct/BioGRID) [PMID 26496610]; ZC2HC1B (BioGRID) [PMID 33961781]; ZNF211 (IntAct/BioGRID) [PMID 27705803]; ZNFX1 (IntAct/BioGRID) [PMID 26496610]; ZRANB1 (BioGRID) [PMID 35944360].